Organism: Homo sapiens
Source: CellMarker 2.0
Tissue: Bone marrow
Condition: Acute Myeloid Leukemia

Marker genes (5):
- CD33 (CD33 molecule): review (PMID 32849491)
- IL3RA (interleukin 3 receptor subunit alpha): reported as CD123; review (PMID 32849491)
- CLEC12A (C-type lectin domain family 12 member A): reported as CLL-1; review (PMID 32849491)
- HAVCR2 (hepatitis A virus cellular receptor 2): reported as TIM3; review (PMID 32849491)
- ADGRG1 (adhesion G protein-coupled receptor G1): reported as GPR56; experiment (PMID 31645648)

Cell type: Stem cell, Bone marrow, Acute Myeloid Leukemia
Cell Ontology: CL:0000034
Papers: A six-gene leukemic stem cell score identifies high risk pediatric acute myeloid leukemia. Leukemia 2019 (PMID 31645648) | Cancer Stem Cells-Origins and Biomarkers: Perspectives for Targeted Personalized Therapies. Frontiers in immunology 2020 (PMID 32849491)
